Gene set: Decreased Fertilization Frequency MP:0009647
Species: Mus musculus
Database: Enrichr library MGI Mammalian Phenotype Level 4 2024
Set type: genes associated with a phenotype
Resource: http://www.informatics.jax.org/

Genes (38):
Ace, Acrbp, Ahr, Bcl6, Ccdc136, Cep78, Cfap206, Cs, Csf1, Cst8, Dkkl1, Dnah1, Enkur, Ephb6, Fyn, Golga3, Gpx4, Kdm3b, Kif9, Lsm14b, Lztfl1, Mtmr14, Nlrp2, Nos3, Or4m1,
Parp11, Pip5k1a, Pip5k1b, Pla2g3, Prss21, Septin12, Smap2, Spata2, Tex101, Trpv6, Tsks, Ttll5, Txnrd3
